Organism: Arabidopsis thaliana
Source: AGRIS AtRegNet (part 2 of 2)

Unconfirmed direct targets, PMID 19385720, continued:
AT4G22980, AT5G17760, PUB29, AT1G56700, AT1G07870, ILR2, GASA4, CER2, AT2G28870, CRF10, AT5G61590, AT4G33180, AT2G41930, MYB28, ADK1, AT2G44798, LCR68, Rap2.6L, AO, AT1G51790, CAC3, AT5G10750, AT3G50800, MYB30, RGLG2,
AT4G16430, AT5G25290, CML42, CRK1, AT5G26010, WRI4, AT3G26890, ABCG9, PRXR1, SNM1, AT3G27210, AT1G26270, BEE2, AT1G07270, AT2G33490, SK32, IND, MIPS1, AT1G75570, AT3G18050, HB18, PDLP3, AT2G04800, LOX5, ROT3,
MIR158a, AT4G05070, AT5G20670, ICS2, AT5G16170, IDD2, AT2G34340, CUE1, HSFC1, AT1G74440, LCR19, SYP132, AT3G22410, ATSIK, BRXL4, ABCE1, AT5G44568, AT1G15670, AT1G56030, UGT74E2, AT4G02480, WRKY40, RBP47C, AT5G06790, LTP2,
AT1G32120, AT2G23790, AT2G03290, AT5G60980, LYK4, AT1G18210, AT4G17830, ALDH3F1, AT4G02425, AT5G51910, TBL39, TIM23-2, LpxD2, AT1G14580, AT1G26590, PGP1, MYB76, BOP2, AT4G17660, FIP1, AT3G06880, AT5G65920, AT1G51745, AT1G75810, AT4G09965,
IYO, AT4G18950, HAM4, AT3G51950, AT5G50090, AT3G49220, AT3G49950, PATL1, AT5G11230, HHP3, AT2G44220, DEG9, IQD19, AT4G28025, AT5G52430, AT1G03610, AT5G05820, TRE1, CYP82G1, AT3G23480, AT3G01310, CSY3, PLP6, AT2G30150, AT5G57480,
AT5G57123, AT3G48570, RIP3, UTR1, AT5G41050, PIP3, AT2G35290, ERL2, MSS1, AT4G33080, POM1, AT3G08600, CYP78A9, AT4G36750, PLMT, AT3G54790, AT3G52500, AT4G34950, ABCB27, AT5G42620, SUE4, MIOX2, DJ1A, UKL3, ML1,
AT5G66270, GPRI1, PGGT-I, AT5G58412, CYP96A1, DFL2, AT4G01980, AT4G09100, TPR4, iPGAM2, AT4G14615, MAX2, GrxC5, AT4G32160, AT2G23700, AT2G05790, AT3G15010, RL6, NLP7, AGL18, AT1G56680, AGT, MSRB5, AT3G53550, AT2G40110,
CYP71A24, AT1G23390, SZF1, AT3G18210, AT5G54850, AT1G25550, AT3G52460, AT1G10850, AT2G32090, RABA5a, EXO70H3, AT2G47440, AGO7, AT1G22540, AT1G27580, PFI, AT3G57880, AT3G10015, AT2G33180, XTH7, MES12, AT1G07170, AT1G05550, AT1G13240, AT3G10020,
AT2G36770, GGT1, ST2A, COL9, AT4G38710, CAM3, AT1G50650, AT1G06000, AT4G32930, AT3G02120, AT4G33945, AT3G16370, AT5G02540, ARF8, CKI1, AT5G56840, MTP11, AT5G48970, AT5G50350, MEE26, AT3G02070, ENODL18, IDD5, AT1G77930, NUDT17,
EDA40, AT1G07210, ZPR4, AT3G24830, AT3G14100, AT2G29970, AT5G45950, AT3G22160, HMGB4, IQD14, AT4G38860, SAG29, AT1G26930, ATL3, SEC61 BETA, ERF14, AT1G49230, MFP2, AT5G13370, UBP7, AT5G03220, GAI, RXF26, OLI2, NRP2,
HSFB2A, UGT73C1, AT3G17080, DGK3, SPCH, ADR1, CIL, AT3G54440, AT4G28890, MIPS3, PRS, AFP3, AT1G21510, eIF6A, AGF2, AT2G33400, CSLA01, AT2G29670, AT5G24040, HMGS, AT3G06870, AT1G08910, AT3G06145, AOC2, AT1G69420,
AGP12, AT2G30530, RHB1A, AT3G04960, AT3G52072, AT3G22440, DOGT1, MES3, AT3G59660, AT5G65880, BAM2, BBX17, AT2G16940, AT3G21330, AT4G36370, AT1G08890, EDA36, AT3G05810, AT2G40800, TAS1A, ATG8E, AT5G06130, XTH15, STY17, AT5G23870,
RAB7A, AT1G65295, AT2G39860, RPN10, AT2G44770, AT2G30780, HB30, AT4G03440, STP1, AT1G07520, EDS5, VHA-A3, ANT1, AT5G18310, AT3G27540, AT5G10010, AT5G59600, AT3G52710, DOF1, OST1, USPL1, AT4G27652, LOX3, PLP9, AT1G17360,
ATG18C, RDUF1, AT5G66580, AT1G64140, AT3G23080, ZF2, CKX5, KUP6, PIP2A, RS40, RRP41, AT3G16010, AT3G44440, AT4G29905, AT1G06790, NIK1, RLP30, CS26, ARR9, AT3G05980, AT5G01800, NF-YA6, AT3G60490, AT3G23690, TRM17,
AT3G14750, AT2G28510, AT5G10150, AT5G41390, GATL10, FBS2, BRG3, ATCHX13, AT2G41400, CRY2, AT4G13840, MEE69, ATH1, AT5G66770, ARR4, AT5G01880, AT4G11680, AT4G26540, RING1, AT4G26400, AT1G07135, CP29, EDA2, OFP15, AT3G53940,
BAM7, LPP4, TPS02, AT2G40480, AT5G53750, AT4G16670, AT5G02580, SLY2, AT3G06130, AT4G02650, bZIP44, AT1G28140, AT5G40540, EXPA9, AT5G02590, ABI5, AT4G21870, UGT76E12, UMAMIT33, WRKY18, SPDS3, IQD24, AT4G17370, AT1G11320, AT1G78250,
JR1, WAG2, SFR6, HDG8, COR15B, CAT8, AT3G58795, AT2G07000, TT2, AT1G55270, AT2G38610, LTP, ZFP7, AT2G24800, FBA5, COW1, BBX16, SYCO ARATH, AT2G27950, LOG1, AHG1, YSL7, IPMI2, AT3G12180, AT2G44120,
CYP86C1, AT3G45680, LCV1, PUB22, GATA15, CDF1, HDG2, ATMAP4K ALPHA1, AT1G01540, AT5G42290, GER1, UGP2, EMB3135, ORA59, AT4G13000, RGF9, CMT2, AT4G14740, AT1G11240, AT3G23460, AT3G15770, AT2G28150, AT4G01530, AT4G36970, AT4G12290,
AT3G50020, AT3G07510, AT4G03935, MLP328, AT1G21550, AT4G37250, LOG5, AT5G16070, MIR391, AT5G58450, AT3G50610, AT1G51090, AT3G14870, EMB3113, SMO2-1, AT3G54680, AT4G03040, AT4G36520, ERF2, AT1G77750, ABCB6, KCS18, AT5G40800, AT3G19540, AT5G14080,
DIS2, PAL4, AT2G36040, AT2G46810, ARA12, AT1G48490, AT2G18980, HPL1, SMT2, AT2G32970, AT1G80290, AT5G16340, UGT85A5, AT5G63370, AT5G46820, AT5G48385, UGT87A2, PIP5K2, GolS2, AT3G17520, UGT89B1, AT1G51130, AT2G43320, AT3G14340, GPAT6,
AT1G22810, GID1B, AT5G53830, AT1G75200, AT2G38000, UGT85A1, UBQ10, WRKY58, AT1G01320, MKK9, NINJA, AT1G28000, PLDP1, MEE62, AT1G14910, ATBRXL2, AT3G57280, FAD2, AT5G17600, CT-BMY, BZIP34, NUDT8, AT2G23690, QWRF8, ACS,
AT3G60440, AT5G56980, BGLU27, AT4G35840, RABA4B, AT4G22990, MYB13, ATAUX2-11, FRI, smB, BGLU8, RAV2, CYP96A9, MIR167a, AT3G15200, RR1, PCL1, AT4G39840, AT5G66470, AT3G12940, AT3G55570, AGP17, AT5G65610, AT3G46540, AT2G19780,
NDL2, AT3G50650, NCED2, AT1G05870, AT4G16880, AT2G34160, AT5G48800, AT1G64620, AT1G08220, AT5G56040, AT1G07080, RMA2, SDH1-2, AT5G20110, AT5G06440, AT5G11070, AT1G79970, AT4G35165, AT2G46420, DMR6, SGT, SP1L3, AT4G22190, AT4G22810, HPT1,
ERF4, ELF5, AT5G53880, AT2G23780, QC, AT5G28240, NHX3, AT1G04430, AT5G67350, CHX19, AT4G24140, ZPR3, RAC10, YAB3, AIR12, AT4G32000, UMAMIT8, AT4G28080, ATGA2OX3, AT4G39900, PIP1;4, JAL23, AT1G67480, WSD1, AT4G22235,
MYB87, AT1G77890, AT4G34790, AT1G80280, ATBET12, LEJ2, AT5G64250, PYL7, AT3G61820, AT2G03020, AT1G05370, AT3G07320, AT2G29320, AT4G23460, AT1G24265, LYM3, AT3G49810, EMB2813, AT3G12470, LHCB5, RD19, MYR1, AT5G19190, AT2G22530, AT5G01350,
AT3G48450, AT5G49170, AT4G32610, APK, AT5G25820, AT4G17670, PIP2E, AT5G57120, AT1G21810, AT4G21930, AT3G57810, AT3G14240, LBA1, ZAT7, SNRK2.10, AT2G14080, AT2G28390, MIR160b, TMN1, NTL9, HCF107, AT5G44572, AT4G15260, SCL3, PUM4,
AT4G36050, HB4, AT5G39240, AT4G00880, AT2G37140, AT5G67385, AT1G77600, WRKY31, BASL, ATL4, AT1G65950, SUP, ERF6, AT4G24805, UBC16, AT1G54820, AT4G17098, AGP16, AT1G10657, AT2G41170, AT2G24693, AT4G32700, AT3G60760, BTI3, ACR10,
HCT, ALC, AT5G60680, GTE8, ERF5, AT1G80120, AT5G19120, ATBFRUCT1, CYP71B14, GGH3, AT5G12040, AT2G32150, GSR 1, AT2G20940, AT5G46710, AT4G26670, ATGA2OX1, AT4G22730, AT1G30600, AT2G45120, NAC6, BAM4, AT2G41090, AT5G16110, AT3G63445,
BZIP61, AT1G72410, AT5G03140, AT5G44570, AT4G32290, TBL25, AT1G51160, YAB2, SERAT2;1, CBL1, BNQ3, AT4G38810, TBL15, TUB5, LCR43, AT5G10320, TPS8, HBI1, AT2G41710, AT4G16550, IPT5, AT2G21180, AT2G21300, AT4G14695, BPM2,
AT4G01090, AT3G58080, ACBP3, AT2G46600, GSL10, MYB73, CA2, ARF9, AT1G29500, AT3G60910, AT3G62735, ABCG19, AT3G05100, BME3, AT2G44230, AT3G53960, UBC17, AT1G67190, FAP3, AT5G45310, JAZ10, AT4G22754, BBX21, AT1G75880, PDE345,
AT1G09250, TRM20, AT5G47060, SHY2, ATCOAE, RKF3, AT3G61560, AT5G23280, AT3G51400, AT2G04570, PP2-B11, TFIIB, AT3G27410, IQD22, BAK1, AT4G27880, AT2G42950, AT3G57120, PTL, FER1, AT3G60080, HERK2, AT4G15620, PUMP1, PRR9,
AT4G13970, ADR1-L1, ABCG15, DSEL, BRG1, NPY5, BPC2, TKL, AT2G15320, AT5G62720, ABCD1, OPT3, ACS7, RAB8C, PG2, AT5G62860, AT4G24550, AUF1, NGA2, AT1G01350, TON1A, AT2G42420, XK-1, AT3G52480, VTC5,
SIM, MLO4, AT4G20880, SGP2, ATSPS4F, AT3G07540, HSP60-2, AT1G67530, AT2G35760, AT4G19200, AT5G05435, AT1G79190, AT1G27930, AOS, AT5G18005, AT2G27775, VSP1, AT2G44070, AT3G61310, AT1G21060, AT1G07160, G18E, ERF38, BZO2H3, AT1G30090,
MIR397a, AT1G43920, AT5G44260, AT2G34655, AT4G28180, AT4G31980, AT1G24145, AT3G54000, NIMIN1, GAE1, BGAL12, NDB4, AT2G41820, AT2G26500, UVI4, PMM, OXS2, FD, BPEp, LHCA3, AT2G39980, AT4G09160, LBD41, WAVH2, DMP2,
SUS6, AT4G36470, BGLU29, PP2-A10, AT3G58690, AT1G79540, AT3G08640, GH9B12, AT4G32030, AT4G14815, AT2G23450, AT4G37420, CDPK1, emb2170, AT2G39360, TEJ, AT2G18010, AT5G13100, PME5, NAC032, CCT, CLT3, AT4G30800, AT1G11710, TOC1,
PRF4, ENP, AT5G64550, WRKY53, LSH6, HAT9, AT5G63830, TPL, GATA4, AT5G03700, AT2G25200, AT2G03000, MEF29, IDD14, AT3G11580, AT1G09750, AT1G21150, AT3G23760, LPR2, AT3G11850, MYB109, ABCG34, PLPB, AT3G57540, AT1G13195,
BI1, AT5G49090, SAC51, AT3G23530, CYSD2, AT5G23330, PIP2;5, AT4G26450, AT5G07770, CSP3, AT4G20860, ABCC3, CDPK6, OPT6, AT3G13740, ARV1, AT5G20180, COR413IM1, AT2G28085, AT5G11960, BUBR1, AT3G02810, AT5G59790, PDE331, AT3G23910,
AT3G14220, AT4G34760, OEP6, AT1G73630, AT5G11640, RKD5, AT2G47890, AT2G41705, RXW8, AT5G17540, ABCG1, SCO3, CPK15, AT2G23120, AT3G50210, AT3G55430, BBX19, BRL1, AT4G35680, GL2, AT1G19835, MYB14, AT3G23170, OPT4, AT3G60110,
AT4G15610, RBP47A, SOT7, SCL30A, HAE, ATU2AF65A, AT3G13800, AT2G22805, GTR1, ECA2, AHL22, ELF5A-1, AFH1, SPL4, mMDH2, AT5G66600, AT5G50450, PME3, AT1G65490, MEE18, AT3G15860, XTH9, PHT1;9, AT5G22620, AT3G01980,
AT4G10290, AT5G05800, PEPC1, AT5G62400, AT1G02620, IBR10, TBL41, AT2G33360, LHCA1, AT2G42885, NHX2, AT3G27470, ATDUF1, AT3G25715, AT3G56590, RHA2B, PA2, AT3G61960, AT4G31960, UMAMIT22, AT5G20740, GAMMA CA1, AT2G15420, FIM1, FOLK,
AT1G76370, PHT3;3, AT1G02070, FUT13, ERO1, RIBA2, AT2G34540, AT2G30020, AT2G44735, AT1G28580, TRFL2, AT2G42040, AT1G56720, AT4G25260, EXPB3, SAP18, NVL, AT3G48550, TPS03, PID, MED8, AT3G17950, AT3G02250, AT2G40860, CYP89A2,
AT5G03370, AT3G03990, AT2G30430, AT3G12930, LYK5, AT3G63210, AT1G12080, PHB, AT4G33625, KAB1, KT2, AT2G01680, AT1G29290, TCP15, CDT1, AT4G13540, AT4G08230, OPT7, AT4G27740, PAL2, SWC2, AT3G05935, AT2G46495, XTH28, ENODL8,
AT3G09000, AT5G15060, AT2G40430, AT1G24270, RTE1, AN, AT5G16430, ML4, AT5G24830, AT3G02100, PGM2, TOR1, AT1G67400, AT5G24010, AT2G22820, PDCB4, SCPL13, AT2G17880, AT5G17850, ARF11, AT4G23000, AT3G04920, SPL10, AT3G06125, GLR3.3,
PIN4, PLA-I{beta]2, CYCB2;2, RSR4, AT5G12890, AT4G09630, ACR5, P1R1, AT5G48650, AT2G12462, AT1G77500, AT2G46460, AT1G27040, PUT4, CYP711A1, ELF5A-3, AT1G73600, HIPP25, AT4G39150, ATHM2, IGMT1, NF-YB13, MIR172b, AT2G03040, AT1G32700,
SAG20, IDD12, AT2G19930, AT5G01595, AT3G10760, AHP4, AT3G06450, MYBR1, CESA2, TAS3, AT2G46150, AT2G33320, AT5G19060, TCP11, AT2G44940, AT3G61950, CDA1, AT2G36600, AT3G60580, AT2G40008, SIP4, GA20OX3, RBR1, AT2G30380, AT5G24155,
AT3G18840, AT4G26600, AT2G36680, MYB4, CYCP4;1, GATA1, AT4G21300, AT5G39080, EDS1, MAPKKK13, AT5G06980, AT2G42770, AT2G30810, AT5G65305, AT3G03270, NDL3, XND1, AT5G61970, AT4G27300, AT4G13100, AT3G17100, NAC086, AT3G10630, AT2G44030, MEB1,
AT5G47330, AT4G23740, AT2G45290, AT1G10150, AT5G57150, IQD11, RGL2, AT5G44910, HTB4, PFA-DSP5, BLH2, AT2G35200, PIP2B, AT1G27710, AT3G14205, AT3G26700, AT2G34060, NAC048, RING, PPC2, EMB975, BXL3, ARF2, AT5G40720, AT5G12900,
AT2G21380, FRO1, AT1G32190, LBD21, AT4G30180, NMNAT, AT4G28400, MYC4, AT4G19050, AT1G15120, AT5G53220, AT5G15980, PTB1, AT3G46850, AT3G15350, AT1G54120, MOT1, AT2G40620, BT2, VPS41, SNG1, AT3G47800, TLP1, AT3G45260, AT1G75090,
AT5G53140, MSS3, AT1G76480, AT5G66310, AT2G22760, YUC11, FC2, AT3G15090, UGT74F2, AT2G20515, PEX13, ACT11, AT1G72500, PRE1, BAG1, Tudor1, AT3G43660, AT4G39040, AT2G39170, ABCC14, AT3G14960, AT5G57070, NUDT11, ERF15, MIR405a,
AT3G20460, ARF17, AT5G56220, GATA2, NAC049, ATPC1, AT5G56530, OZF2, RAN2, UGE5, CYP71B21, PME61, DGAT2, AT4G36170, KLCR2, AT1G68360, AT3G21320, AT1G77290, DHNAT1, CHAL, AT5G22400, P5CS1, SPL2, AT5G20840, SEX4,
AGK2, UNE9, AT2G41810, ORG1, AT3G18773, AT4G34400, ADK, SK13, AT3G03150, FAB1A, AT5G58340, BRL3, AT1G54575, AT5G65925, AT3G26070, SSE1, SIG4, AT1G75730, AT1G52155, AT3G08620, AT1G73470, LFY, AT4G33040, AT2G37050, AT1G17620,
PD1, AT4G17810, AT1G04280, FLA8, TRX-M4, AT1G64710, AT2G32520, ALDH3H1, ATDAD1, PIF4, AT5G58840, PTAC12, SPA4, AT1G76590, KCO2, SERK4, THE1, AT4G05370, AT1G53760, AT1G12830, KCR1, AT3G03460, BAG6, HAM2, AT5G47180,
AT2G26730, AT1G19340, AT5G67290, AT4G18570, AT5G10290, AT5G08770, AT2G40280, AT4G28770, WAT1, XBAT33, COAD, DECOY, APK1A, PUB9, AT2G08986, AT3G11500, DML3, AT1G22180, AT1G21520, BGLU11, ATMDAR2, SFGH, ERF13, AOC4, AT5G43260,
AT2G40910, AT3G60966, AT1G62760, AT2G29290, PSS1, AT1G20100, AT5G50860, AT4G23030, FCA, FRO6, AT4G23900, FAD6, IAA7, AT1G17500, AT2G40240, AT2G43120, ARA-2, AT1G70150, UBQ14, EXLA1, AT4G04960, AT3G48240, AT5G13360, AT5G59740, DOF6,
AT5G57960, AT5G47610, AT4G24380, AGP9, EXO, AT1G56220, HB34, AT3G27420, AT1G10585, AT2G31560, ROPGEF14, AT4G13800, MES10, UGT71B1, FIB2, PAT1, AT2G28400, GRF3, IQD1, TRM13, DHS1, AT3G57070, AT1G64050, SAUR21, AT4G25610,
AT5G65030, AT1G05700, AT5G49680, SAMDC, NF-YB2, AT2G41945, AT1G19460, LDL1, AT5G35560, AT1G14600, ELIP1, ELF4-L3, AT4G40070, DGK7, ASB1, AT3G50850, TINY2, NCS1, AT2G41990, XBAT31, AT1G57610, C4H, AT3G15260, RTFL12, AT1G23710,
PMP, MYB37, AT2G47720, NTMC2T4, AT3G52800, AT4G26480, AT4G23670, AT4G32340, HSFA3, AT1G15270, THY-1, AT1G26160, AT3G59430, HUA1, TIM, APS2, LUT1, AT5G53500, STN7, AT5G15320, SRF8, KNAT2, AT5G44660, AT3G48660, AT1G70050,
AT1G75400, AT3G55960, AT5G51845, AT3G20820, SPL15, AT2G45720, AT5G60580, CER3, AT3G03870, AT1G27120, AT1G67340, ARF1A1C, AT1G06170, AT5G65740, AT5G05190, AT1G72180, AT3G18930, AT3G57470, AT3G56880, AT3G07470, AT3G16940, AT1G28570, AOP1, AT4G18820, AT1G29880,
CYP76C6, AT1G56660, CALS1, DFB, AGL44, FUC95A, COL1, AT2G46300, MYB12, AT4G16270, AT5G57790, DREB1A, AT1G79630, AT3G19680, AT1G75710, AT1G02610, LCR75, DTA2, CAX7, eIFiso4G2, AT2G21220, AT3G04860, AT3G60510, AT4G17720, PP2-A14,
ATE2F2, CSLG1, AT3G15530, AT2G43770, ABCB4, PSB27, AT4G29700, CKL6, FAB1, AT5G10370, nPAP, RAPTOR1, TUA1, AT5G65910, AAP1, AT3G15450, BRI1, AT4G32480, DAG2, AT3G24506, AT2G40435, AT1G28260, PP2CA, AT5G01720, AT3G59930,
AT4G37510, ALG10, EMB1075, PHS1, WRKY22, CAO, AT2G21780, GASA1, DPD1, GUN1, BT4, AT1G23980, AT2G17300, AT4G24410, SADHU1-1, RGA1, DRB5, MIR156f, PPa5, AT5G38610, AT3G49630, AT3G12150, LOX4, CYP707A3, AT2G25320,
DOF2, AT5G48960, AT1G48330, PEN1, AT2G22510, KNU, ATAF1, CXE5, AT5G04480, AT5G47570, RLP54, AT2G44600, GSTF8, ICK1, KAN3, GRF5, PPC1, EID1, AT1G05070, sks17, MYB6, ADS2, AT1G24530, MLO8, AOC1,
ADF1, AT4G27980, AT2G30320, AT1G23070, PHT1;4, AT3G60660, AT2G03505, AT1G05710, AT5G09460, PAS1, AT1G78260, AT5G13310, AT5G64220, emb1067, AT3G28720, AT1G18410, ADC1, AT3G04640, GASA6, SRC2, BPC1, AT5G67430, CNGC12, AT1G77220, RSH1,
RPN12b, DWF5, AT4G23820, FLA2, RPS9, GH9A1, BBX8, AT1G46840, MRL7, AT2G28140, AT1G19830, AT4G38690, NF-YA10, AT1G72700, GRF4, RCAR3, AT5G60710, RGF1, AT4G16260, AT4G02940, GYRB2, AT3G06035, AT1G69130, SPL11, MIR159a,
SAUR28, ABS2, AT1G64385, AT4G27510, AT3G07010, PAP1, XTH31, AT5G19340, AT3G60320, IMS2, AT2G28320, MLO2, AT4G19380, AT1G80620, DRM3, JAZ6, ARLA1C, LHCB4.3, AT1G71110, AT5G15300, AT5G23750, PUP14, KAT5, AT1G09812, AT2G24360,
GH3.3, MAKR6, C2, AT1G11850, HAM1, NPQ4, TADA, BGAL2, NAC046, UGT76E1, AT3G11880, SPA3, ABCC1, NAC062, RLM3, AT3G06840, AT2G21200, PSY1, ARL, ANL2, CESA6, GPAT3, AT5G54620, GAPCP-2, AT3G63220,
AT4G13530, CLL2, FAF2, MDAR1, AT4G16770, AT2G35070, AT2G35820, TRY, AT3G50340, AT5G67411, AT5G66052, AT2G45590, XBAT32, AT4G27050, AT4G28290, RAV1, AT5G59960, SCL8, VIP2, CSLG3, PERK11, MAP70-1, AT2G44660, AT2G18970, CYP707A2,
PRE5, PME1, LRP1, PMEPCRF, TAP46, KUP9, AT4G09620, AT5G62130, OBF5, iqd2, ABO3, AT4G27657, NF-YA2, AT4G31410, AT2G46560, AT3G22970, AT2G39630, APG8H, AT1G57980, AT5G44590, AT1G25400, ABCG5, AT2G29810, AT2G32020, BGAL3,
SPL8, AT5G54200, AT1G69570, ASP1, ECIP1, TMT2, WOX1, LIS, AT3G11690, PME2, NAC3, SHOT1, AT5G02890, AT3G11110, MYB17, LIL3:2, RHL41, AT3G56370, FBH3, AT2G41250, PUP19, RIN4, AT5G47380, AT5G64572, AAP5,
AT2G38390, AT5G61670, LOX2, KNAT4, AT2G24880, AT5G02220, AXR3, ECI1, AT4G13630, HMG2, AT5G12050, AT4G28330, ABCB22, WRKY20, GLY3, HAC1, AT4G01245, AT2G44920, AT1G27210, AT5G46720, LAF3, AT2G46320, AT3G07340, KIN2, AT4G22850,
p24beta2, AT2G35640, CBL, AT1G07280, AT3G58130, STP7, AT4G30470, AT5G59050, PAPS2, VSP2, SR34, CYCP3;2, AT1G71695, AT2G19790, AT2G34185, HAC5, TOC159, ORP2B, TCP9, AT5G17460, AT4G08740, AT1G21090, AT4G27870, PGIP1, AT3G47610,
BAM5, CGLD27, MYBC1, AT1G05410, AT5G02440, TDT, AT5G02760, AT3G15890, AT5G23430, AT5G46730, MIR403, MIR169c, FER4, AT4G03420, TTN1, OPR1, AT5G07360, GLU2, TMAC2, PIF7, AT4G10510, GUN5, GA1, AT4G26790, ENODL17,
AT3G25670, AT4G17765, BGAL17, SWEET2, KCS5, AT5G49350, HPR3, LEA14, AT5G11325, AFB3, AT1G79160, AT5G16350, AT1G22330, PGDH, NAGS2, ACT7, AT3G05685, CYP86A4, GRF1, AT5G41900, AT1G75000, EMB2759, CYP81G1, ArRABA1h, AT5G14230,
AT5G09850, scpl20, CCD8, ZR3, AT1G80500, AT3G05770, AT4G33910, NAC042, AT5G07620, AT1G09500, AT2G39130, WRKY32, MLO1, AT2G41470, TAS1B, BRU6, AT3G11420, DRT100, iqd32, XXT5, AT4G29770, AT2G42690, MYB11, AT1G01830, AT3G44170,
AT4G27270, AT2G32430, AT5G04810, VLN2, AT3G50560, AT5G11420, AT4G39756, AT4G01330, AT1G78030, CAT3, PUP2, KAI2, MES16, AT3G27025, AT4G15420, AT4G11560, MIR159b, AT1G53430, AT3G11600, AT1G50790, AT1G77280, PAR1, NP3, WAVH1, AT5G12440,
AT5G54710, CESA5, LUP2, PTAC16, CP1, BGLU10, TTG1, OVA1, TPS10, AT5G14210, AT1G76620, AT2G12405, La1, SAG13, RECA1, DND1, ABCG25, ATL2, AT4G16380, PORB, AT1G78010, RLK, AT2G36320, OASA1, HEB2,
AT1G02660, SPS1F, UGT84A1, LCR32, AGL21, AT4G32460, AT1G68862, PP2AA2, OFP4, SWEET3, AT1G76360, CSLD4, AT1G03730, AT5G37540, AT5G67390, PK1B, AT2G39410, SBP2, AT3G60200, AT1G68600, S6K2, AT5G03100, ALB3, AT5G04830, PAA2,
CEP3, SWA1, AT2G20320, VLN3, MPL1, LOG3, AT4G25730, AT3G59765, ATTPPA, AT2G37480, AT5G40460, AT1G55260, AT1G23100, AT4G35220, AT5G50340, AT5G23250, PPI1, AT1G07650, AT5G16160, AT5G48040, PPa3, AT4G30000, PCS1, ACX2, CSI1,
SNRK2.3, FAD3, PP2A-3, ERF12, IPK2a, CYP71B7, HON5, AT5G45280, PRAF1, PIN7, RACK1B_AT, AT3G06750, AT4G30130, EDA24, TSC10A, SPDS1, AT1G18440, MCT1, DEAR2, SOBIR1, CYP78A6, TCP3, AT3G01560, TPPI, NF-YB7,
WRKY23, BLH4, AT4G38070, AT3G03210, AT5G53900, GATA12, SHV3, GCT, AT2G31810, AT3G09850, AT2G31590, PRP2, AT1G03440, FAD5, JAZ3, tny, AT3G12710, LBD11, PUM12, AT3G01060, LUP1, AT5G62570, TGA4, TRFL6, GA20OX2,
AT2G17295, AT3G26080, AT5G57785, AT3G51660, CYP72A14, TKI1, FER, AT1G80610, KCS2, AT5G45650, AT2G31090, AT3G59070, AT4G22830, FHY1, AT1G71870, AT1G17400, CYP71B5, AT2G36430, TPR13, AT4G02405, AT1G25520, GDU3, OLEO4, SOS3, AT1G68580,
AT4G21740

Transcription factor: SEP3 (AT1G24260)
